# resistance to dimethyl sulfoxide

Organism: Schizosaccharomyces pombe
Source: PomBase single-locus phenotype annotations

An increased chemical resistance phenotype observed in the vegetative growth phase of the life cycle in which cells grow in the presence of a higher concentration of dimethyl sulfoxide than normal.

Genes whose perturbation gives this phenotype (43):
- tif310 (translation initiation factor eIF3j (p35)): tif310delta (deletion, cell viability assay) PMID:34984977
- git3 (G-protein-coupled receptor Git3): git3delta (deletion, cell viability assay) PMID:34984977
- rps2402 (40S ribosomal protein eS24): rps2402delta (deletion, cell viability assay) PMID:34984977
- int6 (translation initiation factor): int6delta (deletion, cell viability assay) PMID:34984977
- SPOM_SPAC27E2.03C (Obg-like ATPase): ola1delta (deletion, cell viability assay) PMID:34984977
- adh1 (alcohol dehydrogenase Adh1): adh1delta (deletion, cell viability assay) PMID:34984977
- set9 (histone lysine H4-K20 methyltransferase Set9): set9delta (deletion, cell viability assay) PMID:34984977
- gpd2 (glycerol-3-phosphate dehydrogenase Gpd2): gpd2delta (deletion, cell viability assay) PMID:34984977
- SPOM_SPNCRNA.989 (ncRNA): SPNCRNA.989delta (deletion, cell viability assay) PMID:34984977
- pfl8 (glycoprotein): pfl8delta (deletion, cell viability assay) PMID:34984977
- php5 (CCAAT-binding factor complex histone fold subunit Php5): php5delta (deletion, cell viability assay) PMID:34984977
- SPOM_SPAC227.17C (uncharacterized protein): rea1delta (deletion, cell viability assay) PMID:34984977
- bot1 (mitochondrial ribosomal protein subunit S45): bot1delta (deletion, cell viability assay) PMID:34984977
- rpl3202 (60S ribosomal protein eL32): rpl3202delta (deletion, cell viability assay) PMID:34984977
- SPOM_SPBP8B7.31 (acid phosphatase): SPBP8B7.31delta (deletion, cell viability assay) PMID:34984977
- dad2 (DASH complex subunit Dad2): dad2delta (deletion, cell viability assay) PMID:34984977
- mrpl1 (mitochondrial 54S ribosomal protein uL1m): mrpl1delta (deletion, cell viability assay) PMID:34984977
- SPOM_SPAC23D3.03C (GTPase-activating protein): SPAC23D3.03cdelta (deletion, cell viability assay) PMID:34984977
- par1 (serine/threonine protein phosphatase PP2A regulatory subunit B-56 Par1): par1delta (deletion, cell viability assay) PMID:34984977
- shd1 (Sla1 family protein Shd1): shd1delta (deletion, cell viability assay) PMID:34984977
- tor1 (TORC2 serine/threonine protein kinase Tor1): tor1delta (deletion, cell viability assay) PMID:34984977
- tpp1 (trehalose-6-phosphate phosphatase Tpp1): tpp1delta (deletion, cell viability assay) PMID:34984977
- pka1 (cAMP-dependent protein kinase catalytic subunit Pka1): pka1delta (deletion, cell viability assay) PMID:34984977
- elp6 (elongator complex subunit Elp6): elp6delta (deletion, cell viability assay) PMID:34984977
- tif308 (translation initiation factor eIF3h (p40)): tif308delta (deletion, cell viability assay) PMID:34984977
- pht1 (histone H2A.Z-like protein Pht1): pht1delta (deletion, cell viability assay) PMID:34984977
- dri1 (RNA-binding protein involved in heterochromatin assembly Dri1): dri1delta (deletion, cell viability assay) PMID:34984977
- dbl2 (DNA recombination protein Dbl2): dbl2delta (deletion, cell viability assay) PMID:34984977
- reb1 (RNA polymerase I transcription termination factor/ RNA polymerase II transcription factor Reb1): reb1delta (deletion, cell viability assay) PMID:34984977
- pef1 (cyclin-dependent protein kinase Pho85/PhoA-like Pef1): pef1delta (deletion, cell viability assay) PMID:34984977
- atg2 (autophagy-associated protein Atg2): atg2delta (deletion, cell growth assay) PMID:34984977
- rps1502 (40S ribosomal protein uS19): rps1502delta (deletion, cell viability assay) PMID:34984977
- SPOM_SPAC23C4.09C (chaperonin-containing T-complex associated protein): SPAC23C4.09cdelta (deletion, cell growth assay) PMID:34984977
- erm1 (metallopeptidase 1): erm1delta (deletion, cell viability assay) PMID:34984977
- sce3 (translation initiation factor): sce3delta (deletion, cell viability assay) PMID:34984977
- ncRNA.1343 (ncRNA): ncRNA-1343delta (deletion, cell viability assay) PMID:34984977
- gpd1 (glycerol-3-phosphate dehydrogenase Gpd1): gpd1delta (deletion, cell viability assay) PMID:34984977
- elp3 (elongator complex histone acetyltransferase subunit Elp3): elp3delta (deletion, cell viability assay) PMID:34984977
- elp1 (elongator subunit Iki3): elp1delta (deletion, cell viability assay) PMID:34984977
- kgd1 (alpha-ketoglutarate dehydrogenase): kgd1delta (deletion, cell viability assay) PMID:34984977
- wis1 (mitogen-activated protein kinase kinase Wis1): wis1delta (deletion, cell viability assay) PMID:34984977
- moe1 (translation initiation factor eIF3d): moe1delta (deletion, cell viability assay) PMID:34984977
- SPOM_SPAC4H3.04C (uncharacterized protein): SPAC4H3.04cdelta (deletion, cell growth assay) PMID:34984977

Identifier: FYPO:0009047
Synonyms: resistance to dimethyl sulfoxide during vegetative growth; resistant to dimethyl sulfoxide
Parent terms: is a increased resistance to chemical during vegetative growth
